Disease: Tietze's syndrome
Species: Danio rerio
Database: Alliance of Genome Resources disease annotations
Description: A cartilage disease that is characterized by localized tenderness and non-suppurative swelling, typically associated with the 2nd or 3rd costal cartilages unilaterally caused by inflammation of one or more of the costal cartilages and that has symptom anterior chest pain.
Identifier: DOID:14021
Synonyms: costal chondritis; costalchondritis; costochondral junction syndrome; costochondritis; slipping rib syndrome; Tietze's disease
Parent terms: is a cartilage disease; is a syndrome
Evidence codes: IEA electronic annotation

Associated genes (2):
- mitfa (melanocyte inducing transcription factor a): implicated via orthology, IEA based on MITF (Hsa)
- mitfb (melanocyte inducing transcription factor b): implicated via orthology, IEA based on MITF (Hsa)
